GO term: monosaccharide transmembrane transport
Species: Canis lupus familiaris
Database: Gene Ontology annotations
Description: The process in which a monosaccharide is transported across a lipid bilayer, from one side of a membrane to the other. Monosaccharides are the simplest carbohydrates; they are polyhydric alcohols containing either an aldehyde or a keto group and between three to ten or more carbon atoms. They form the constitutional repeating units of oligo- and polysaccharides.
Identifier: GO:0015749
Parent terms: is a carbohydrate transmembrane transport
Child terms with annotated genes: hexose transmembrane transport (26); pentose transmembrane transport (1); L-ascorbic acid transmembrane transport (1)
Aspect: biological process
Evidence codes: IEA electronic annotation

Genes annotated directly: involved in, IEA (7):
- LOC489640 (solute carrier family 2, facilitated glucose transporter member 5)
- SLC2A1 (solute carrier family 2 member 1)
- SLC2A11 (solute carrier family 2 member 11)
- SLC2A2 (solute carrier family 2 member 2)
- SLC2A3 (solute carrier family 2 member 3)
- SLC2A4 (solute carrier family 2 member 4)
- SLC2A9 (solute carrier family 2 member 9)

Further genes annotated to more specific terms (20):
DHRS7C FDFT1 HNF1A LOC607647 PDZK1IP1 RAB4B SLC23A1 SLC2A10 SLC2A12 SLC2A8 SLC45A1 SLC45A2 SLC5A1 SLC5A10 SLC5A11 SLC5A2 SLC5A3 SLC5A4 SLC5A9 ZDHHC7
